Factor: MYOD1 (myogenic differentiation 1)
Organism: Homo sapiens
Source: ChIP-Atlas target genes
Method: ChIP-seq peaks within 5 kb of the transcription start site, averaged over public experiments; at most 1,000 genes are listed

Genes ranked by mean peak score (1000):
ZNF787, SMARCD3, MAP3K7CL, SLC44A2, RGMB, RAPSN, KLHL41, MAMSTR, RTN2, STBD1, CHRDL2, NNAT, BLCAP, IL21R, CD82, SMYD1, FHL2, SLC31A2, LZTS2, AGAP2, TRIM72, PYDC1, C1orf105, MYCL, TPM2,
TRIM62, SLC8A3, NNMT, MIDEAS, MSS51, MUSK, MEF2C, TMEM238, TMEM190, JSRP1, TBC1D13, SPEG, LRP5, B3GALT5, SLF2, MAFA, CDPF1, TRIM55, CBX5, IRF7, ZNF668, GNA12, ZMYM4, RGS3, CYRIB,
TTC9, PSME1, KRTAP5-3, EMP2, RYR1, HMCN2, DAGLA, HTR5A, TACC1, NPEPPS, TM4SF4, KRTAP5-8, LOC100996750, KRTAP4-7, HNRNPM, CDC42EP3, MSC, CIDEC, SETD5, MRPL34, DDA1, ABHD8, KRTAP4-1, FOXN2, ABHD2,
PHF20, ANK1, LRRD1, MACROD1, ERBB3, CHRNA1, WBP1L, SAMD8, DUSP13B, WSCD1, SECTM1, FITM1, NPEPL1, OBSL1, INHA, TBC1D22A, PLEC, ITGA7, SERINC2, TMEM233, RTKN, PAAF1, COA4, PIK3R2, GPAM,
DMPK, PBXIP1, LOC101928120, PLEKHS1, EYA1, RNASE7, RNASE13, ENTPD2, NES, STC2, SULF1, BCL3, SERPINI1, PDCD10, MACC1, LRRC30, NAGLU, TLN2, NCAM1, DFFB, CEP104, EIF5AL1, FAM120B, DLL1, P2RX6,
EMC9, CELF2, RIMBP3C, RIMBP3B, EPB41L2, ANXA6, FGF6, ACOX3, ZNF195, POU4F1, TUBA4B, TUBA4A, GDF15, TMTC1, CHD3, ZNF32, CHRND, MICOS13, HSD11B1L, TP53I3, SF3B6, FAM228B, JMJD1C, SEMA6C, PLEKHD1,
SLC25A34, USP30, TIGAR, SVOP, SH3PXD2B, ABCA7, RNF121, LOC100133315, UBE2L3, PSMD8, TNNC2, IL15, PPP1R14B, LOC114841035, FKBP2, NPIPB9, SNX21, RXRA, NAPA, MACF1, TMED4, WIZ, DYSF, NUDT14, TTLL7,
C1QTNF1, LSP1, SPOCK2, NDE1, MARF1, CFH, PRL, SIRT4, LMF1, SYNJ2, NET1, ATF3, LURAP1L, TMEM120B, IFFO1, RIMBP3, NCOA1, ODC1, SLC51B, SYNPO2L, COL5A1, CBFA2T3, SYNE3, MICAL3, DST,
INA, H2BC4, H2AC6, IGLL5, CD300E, CHRNG, RFX1, TMEM198, CHPF, CSNK1G2, TNIP1, FOXJ3, KRTAP4-9, ARHGAP4, PRSS53, SGCD, TJAP1, ZNF491, RNF103, KLHL30, TRAF4, NEXN, SLC25A25, SSX2IP, PSEN2,
SPIDR, FGL2, MED15, MEF2D, USP2, TRMT44, BRD4, OPRD1, PCLAF, MYOD1, FBN3, ETV2, COX6B1, SPOP, ISG20, TCAF2, TMCC3, SOX8, PKM, ERCC1, OS9, KRTAP4-8, OSBPL7, SKP2, LMBRD2,
SNAI2, ASB8, AKAP9, SYTL3, HMGN2, SH3GLB2, AICDA, GPX7, SVIL, COPS7A, CPA5, ARSG, PCBP4, RASGRP3, TP53BP1, MAPK15, NPIPB6, CRYAB, C11orf52, FAT2, MAP1A, LANCL2, HNRNPLL, AMPD3, ALPK3,
CABP7, ALLC, IL23R, MYO18A, ADGRA1, CTHRC1, TMEM205, CCDC159, SCN7A, RASSF4, EXOC7, JOSD2, EMILIN3, CD44, MCU, PLAAT3, MLPH, ATP2A1, CORO7, PDLIM4, CCDC89, ZNF285CP, SH2D7, SLC2A8, AKAP19,
LARS1, VAMP4, SESN1, CEP57L1, VSIR, NFATC1, AHDC1, KLHL31, ATP1A3, ZNF775, SBK2, FAM110A, SCLY, MEGF10, MPRIP, MOB4, DDIT4, ZBTB18, TMEM40, BGN, KRT80, ZFP3, CORO7-PAM16, TMEM72, PYCR1,
PLA1A, COA7, ZSCAN25, DBI, C2orf76, RALGDS, JPT1, ALPL, SSBP2, KREMEN2, HSPB7, CLCNKA, BCAR1, ACTA1, RFX4, MYL6B, MYL6, ZCWPW2, AZI2, KMT2E, MYBPH, CLDN15, ANKRD18B, MYMK, CARHSP1,
INTS9, RAB18, PRKAB1, B4GALT5, REPIN1, PDE4DIP, PBK, PTPRCAP, ALOX5AP, DGKZ, ZNF232, CEP112, JUND, TUBB4B, TNC, PADI3, TMEM151B, NFKBIE, SPATA9, RHOBTB3, VSIG10L2, TMEM35B, SRL, HMBOX1, USP6,
KLHL7, FAM178B, POMZP3, SARDH, POLR2J2, MYBPC2, GSPT1, LRRC47, PBLD, HNRNPH3, RPL35, ARPC5L, TNNT1, INKA2, ESAM, PDZRN3, SBK3, BDH2, SPMIP5, PTK6, NOD2, ETV4, CXXC5, ARMCX5-GPRASP2, ARMCX5,
CUEDC1, RINL, ITSN2, SEC16A, SH3GLB1, AGAP11, ADIRF, TNNI1, RUFY4, MYL5, ATP5ME, USP48, SPDYE14, SPDYE10, PRKCB, THEMIS2, PPP1R18, NRM, OLFML2A, SEPTIN9, MYOG, PPP6R1, LZTS1, HERPUD2, DOK7,
TIMM22, RBM24, NT5C2, IFT54, CAPN1, BCAT1, KLK4, CDK15, CORO6, SPAG8, HINT2, COMMD1, ADK, PCGF1, LBX2, NAA38, KRTAP4-2, SLC7A7, EPHA2, PC, AP3M1, MTSS2, LMTK1, SLC29A1, MYMX,
HES6, SMAP1, AZIN1, CASTOR2, GTSF1L, LRP11, SH2D6, KRTAP4-5, MLYCD, TSTD2, NCBP1, HOMER1, SEPTIN4, PNPLA7, MRPL41, NBEAL1, RNF139, IER5L, RAP2B, NTAN1, ASB5, ARL6IP1, DES, LMO2, BCL7A,
EHBP1, CCDC15, MYPN, OR51T1, NEB, SUN2, PAFAH2, RNF14, CIMIP2B, CTDSP1, RABGAP1L, WDR81, FRMPD1, SIX2, LRBA, UCKL1, CRACR2B, CD151, NUCLEOLIN, GPSM1, CNN2, SACK1G, GFRA1, BHLHE23, ZFP28,
CNKSR3, TSPAN33, AKT1, CDC25B, PARP16, PVALB, IL6, LIMS1, KCNF1, SLC4A2, CDK5, BEST3, ID3, ARID5A, ACAD9, ARHGEF25, TPGS1, TRPM4, HRC, COLGALT1, FAM240C, PLEKHA7, PUS1, SGCA, SEMA3D,
ATAT1, E2F3, LTBP4, LAD1, ACOT11, NEURL1, MREG, LMNA, CWC25, CSNK2A3, UPF3A, MAD1L1, LRMDA, RPS29, S100A2, RXRG, PLAAT5, PROC, DTX3, STYXL2, GPA33, SETDB2, CAB39L, GPR84, VWA1,
KRTAP9-1, NUMBL, NAV2, NIBAN2, ZBTB38, SUCO, PLAU, SRP68, TDRD1, MCAM, FMO1, HNRNPDL, ENOPH1, SNRNP35, RDH13, EPS8L1, ERCC4, AJUBA, ABHD12, PVALEF, IQANK1, SACK1H, KLHL26, CLASP2, P2RY6,
PYGM, TBC1D10B, MYL11, ZSCAN31, CC2D1B, CPNE5, EPHA1, ARHGAP29, MYL10, ZNG1E, AQP6, PRMT1, PITX3, GBF1, KCNN3, TBX15, SCX, UMAD1, DBN1, MYH3, CDCA8, AIRIM, OGDH, FRG2C, TNFRSF6B,
TGIF1, PPP3CA, COMMD5, TARBP2, MAP3K12, HOMER3, ACKR5, TRERF1, HJURP, ZNG1C, CREB5, TMCC1, MED23, SULF2, CEBPB, PTGR3, PLAGL1, NOTCH3, NSG2, SLC35E2A, CENPP, PPP1R3D, FAM217B, GPR146, NOL8,
AKR1B15, SLC6A18, GRIN1, MTRNR2L1, WNT5A, DENND2B, KYAT1, KRTAP5-10, CD63, NECAB3, KRTAP4-12, FBXO10, DAPK1, NDUFB7, MTCL3, LRR1, PLAT, ZNG1F, AMZ1, SCRN3, CIRSR, CDK5RAP2, SYNPO, MYL12A, COXFA4,
FLNC, DOCK6, ITGB3BP, EFCAB7, DAPL1, TOGARAM1, KLHL28, MSGN1, DCLRE1B, AP4B1, CCM2, CEMIP2, TLCD1, NEK8, RNF11, ABAT, BTBD3, PTPRD, LFNG, ZP3, TEX19, HAAO, FGF16, BBC3, ZNF692,
TMCC2, PRUNE2, EFHC1, MAPK8IP3, SPTAN1, GSG1, OLFML3, NBL1, CACNG6, PGM5, PRKAR1B, RGR, LRIT1, IER5, SLC35E2B, CHCHD2, SHISA2, CDH26, MMP26, GSN, SIL1, CPLANE1, NAA60, SSTR5, DYNC2I1,
AMPD2, MTRNR2L2, MSH3, DHFR, KRTAP9-8, SLC39A1, DIO2, CREB3L4, PIPOX, AKAP10, GIT2, ANKRD13A, LAPTM5, ANKRD2, NOXO1, GFER, KRTAP5-7, CCNB2, WDR5, SYTL2, EHD1, ZBTB7C, MKLN1, HRH1, TCEAL7,
CCDC88A, UBE2V1, DPP7, ACVR1, TTC36, TUBB, MDC1, ST7L, CAPZA1, OXER1, CCNO, TMEM25, KRTAP4-6, HES4, NOC4L, DDX51, ALDOA, IQSEC1, HMHB1, CDH15, RBL1, TRIM45, PEA15, TPPP3, DCAF5,
STON2, IFIT2, MSTN, ABCC11, ATP5MC2, KRTAP4-11, IGFBP5, LAMA5, HIPK4, SOD2, SLC25A19, TMBIM1, LONP2, EXTL1, TEX2, PALD1, ZMYM2, AP3D1, FIGLA, CLK1, KCNH2, KRTAP1-5, KRTAP1-4, AKR1A1, NCKAP5L,
GPR153, SSNA1, ANAPC2, SPON2, GPHRB, RPA3, PLD3, C19orf47, GRB2, RAB5B, EPHA7, PLK1, KLHDC4, CYB5R1, UPK3BL1, CDC14A, SPATA20, LCN8, FNDC5, TMEM123, VAMP1, DAG1, PPFIBP1, ITGB1, CYP27C1,
P4HB, SPRR2F, RBM42, CCDC184, RBM43, ARMCX1, E2F2, GPATCH1, CLIP1, NUTM2F, DIPK1B, GNE, XIRP2, TMEM170A, PARP9, DTX3L, WNT1, KRTAP9-7, KRTAP4-3, CACNG5, TMT1B, CRH, GATM, DCPS, RBM18,
MRRF, FCRLA, PPP1R12B, SMIM38, DYRK1B, NUF2, PIP4P2, UBE2G2, TTC7A, MCFD2, HADH, IGFL4, PALM2AKAP2, CUL3, TTC13, ANKRD1, SLC12A3, SSH3, COX5A, CDC14B, TFF3, USF1, KCNJ11, ADAMTSL2, UPK3BL2,
SNAI1, MAST4, C6orf89, HIGD1A, ARRB1, ANKRD9, AK1, TNNT3, CDKN1A, MYLK2, CDH13, PCSK5, C7orf33, TYW1, SBDS, GABRA5, MUC20, ACTC1, POLA1, FAM174A, VCF1, DMTF1, MTNAP1, TMEM91, THEM6,
LRCH4, FBXO24, SETD6, RBFOX1, LOC100421372, HSPA14, EZR, CDNF, ZBTB4, SLC35G6, POLR2A, PDCD4, MORC4, TPH2, SSC5D, RAP1GAP, NAT14, ZNF688, PLEKHA8, LSM11, MB21D2, PGD, NECTIN2, CFLAR, ATF4,
TMEM109, SLC6A19, TBC1D8, ZNF324B, NXPE3, MED21, ASS1, STEAP3, PDE6B, ZNF576, IRGQ, PLEKHF1, SH3BP2, ZNG1B, EN2, MRLN, STK36, RNF25, ADAMTS14, ENTPD8, CHST11, NUTM2G, TRPV3, CDC34, PRKRA,
PJVK, ZBTB42, MED26, CLSPN, SKIC2, NELFE, RPIA, PLCD4, TP53I13, ABHD15, WDR3, GDAP2, AP3S2, ZSCAN21, EIF4ENIF1, ATP6V1B1, MEOX1, FGD3, UBFD1, EARS2, GRIFIN, IQCB1, EAF2, PHC2, AP5S1,
DNASE1L2, NANOS1, INSM1, RPS6KA2, CCDC59, BCAR3, MET, MFAP4, NBPF6, TSC22D3, TRAPPC3, DCAF10, ARHGAP6, LRRIQ3, FPGT-TNNI3K, FPGT, APOM, IGSF11, SPG21, STH, OCIAD1, BDKRB1, KLHL21, HYKK, NOLC1,
SPRYD4, SPTB, ZAR1L, BRCA2, VPS37B, NBPF4, NDUFA5, HOXB1, RCAN1, MORC3, CYB561D1, RBM17, TTLL3, POLQ, ABLIM1, ASB2, STRA6, PRADC1, CCT7, ADORA2A, MRPS11, MRPL46, PRKG1, PRKAG2, GPANK1
